immunodeficiency 73c with defective neutrophil chemotaxis and hypogammaglobulinemia
Homo sapiens, Rat Genome Database disease ontology annotations

A combined immunodeficiency characterized by onset of recurrent infection in early childhood, impaired neutrophil chemotaxis, decreased B cells, hypogammaglobulinemia, and other variable features that has material basis in homozygous or compound heterozygous mutation in the RAC2 gene on chromosome 22q12.

Identifier: DOID:0112062
Synonyms: IMD73C; immunodeficiency 73C
Parent terms: is a autosomal recessive disease; is a combined immunodeficiency
Evidence codes: IAGP association of genotype and phenotype

Genes annotated directly (1):
- RAC2 (Rac family small GTPase 2): IAGP from ClinVar; IAGP from OMIM; IAGP from ClinVar PMID:25741868
